Gene list: Mental retardation unusual facies
Species: Homo sapiens
Database: Enrichr library Rare Diseases AutoRIF Gene Lists
Set type: genes associated with a disease
Resource: https://amp.pharm.mssm.edu/geneshot/

Genes (78):
ACTB, ACTG1, ADAMTS12, AGA, ANKRD11, ATRX, BCR, BCS1L, BGN, BRAF, C2, C3, CAST, CD44, CHAT, CREBBP, EBP, EDA, EP300, FGF2, GNAS, GPD2, HDAC8, HRAS, HYDIN2,
IKBKB, IKBKG, IL1RAPL1, INS, ITCH, KDM6A, KMT2D, KRAS, KY, LETM1, MAL, MAP2K1, MECP2, MOS, MPI, MSN, NIPBL, NLRP3, NR4A2, NRAS, NSD1, NSD2, NSDHL, NUDT6, PACS1,
PEPD, PIP, PKD2, PKHD1, POMC, PQBP1, PTER, PTPN11, RAD21, RAF1, RAI2, RBM8A, RIT1, RPS6KA3, SDK1, SETBP1, SMC1A, SMC3, SMS, SOS1, SPRY1, STAT3, TCF4, TG, UBE3A,
VPS13B, ZEB2, ZFHX4
